Organism: Mus musculus
Source: miEAA, NPInter mature

microRNAs (17):
- mmu-miR-1224-5p
- mmu-miR-15b-3p
- mmu-miR-16-1-3p
- mmu-miR-19a-3p
- mmu-miR-19b-3p
- mmu-miR-1b-5p
- mmu-miR-323-3p
- mmu-miR-421-3p
- mmu-miR-465a-3p
- mmu-miR-466d-3p
- mmu-miR-466f-3p
- mmu-miR-466h-5p
- mmu-miR-466j
- mmu-miR-466k
- mmu-miR-582-3p
- mmu-miR-706
- mmu-miR-871-5p

microRNA set: AW549877
